Organism: Homo sapiens
Source: Harmonizome dataset DisGeNET Gene-Disease Associations
Set type: disease
Association: gene-disease associations curated from genetic association studies
Measurement: genetic association by data aggregation from genome-wide association and other genetic association studies

Genes (169):
AADAC, ACP1, ADD2, ADORA1, ADORA2A, ADRA1A, ADRA2A, ALG9, AMELX, ANKK1, APBA2, ASH1L, ATAD1, BDNF, BMAL1, BTBD9, C1QBP, CBLN2, CCL2, CCT6A, CD69, CD8A, CDH2, CDX2, CELSR3,
CHAT, CHD2, CHM, CHPT1, CHRNA4, CNR1, CNTN6, CNTNAP2, COBLL1, COL27A1, COL8A1, COMT, CSF2, CSMD3, CXCL8, DBH, DHDDS, DLGAP3, DNTT, DPP6, DRD1, DRD2, DRD3, DRD4, DRD5,
EEF1A2, ENO2, F11R, FLT3, FPR3, GABPA, GCH1, GDNF, GH1, GPC5, GPT, GRHL3, GRIN2B, GSK3B, GSTP1, HDC, HEXD, HK1, HLA-A, HLA-DRB1, HMBS, HPGDS, HTR1A, HTR1B, HTR2A,
HTR2B, HTR2C, HTR3A, HTR3B, HTR7, IL10, IL10RA, IL12B, IL1A, IL1B, IL1R1, IL1RN, IL2, IMMP2L, ING2, JAK2, KCNJ5, KCNK9, LAMC2, LCT, LHX6, LHX8, LMO3, LRP2, LYPD6,
MAOA, MAP2K5, MCF2L, MEIS1, MET, MGST1, MOG, NECTIN1, NFE2L2, NLGN4X, NLRP3, NR4A3, NRXN1, NTN4, OGA, OLFM1, OLIG1, OLIG2, PARP1, PARP9, PDLIM5, PDLIM7, PEX13, PKM, PNKD,
POU1F1, PSD4, PVALB, ROBO3, ROBO4, RPGRIP1L, SCN2A, SCN3A, SGCE, SHOX, SKOR1, SLC12A3, SLC17A7, SLC1A1, SLC1A3, SLC4A10, SLC5A7, SLC6A2, SLC6A3, SLC6A4, SLITRK1, SLITRK5, SMN1, SMN2, SNCA,
SPINT1, ST14, STAT3, TDO2, TDP1, TESC, TH, TNF, TOR1A, TP53, TPH2, TSC1, TYMS, TYR, VDR, WAS, WWC1, XRCC1, ZNF577

Gene set: Gilles De La Tourette Syndrome
A tic disorder that is characterized by multiple physical (motor) tics and at least one vocal (phonic) tic present for more than a year. (Human Disease Ontology, DOID_11119)
Link: https://www.disgenet.org/browser/0/1/0/C0040517
